Disease: ocular motility disease
Species: Homo sapiens
Database: Alliance of Genome Resources disease annotations
Description: Disorders that feature impairment of eye movements as a primary manifestation of disease. These conditions may be divided into infranuclear, nuclear, and supranuclear disorders. Diseases of the eye muscles or oculomotor cranial nerves (III, IV, and VI) are considered infranuclear. Nuclear disorders are caused by disease of the oculomotor, trochlear, or abducens nuclei in the BRAIN STEM. Supranuclear disorders are produced by dysfunction of higher order sensory and motor systems that control eye movements, including neural networks in the CEREBRAL CORTEX; BASAL GANGLIA; CEREBELLUM; and BRAIN STEM. Ocular torticollis refers to a head tilt that is caused by an ocular misalignment. Opsoclonus refers to rapid, conjugate oscillations of the eyes in multiple directions, which may occur as a parainfectious or paraneoplastic condition (e.g., OPSOCLONUS-MYOCLONUS SYNDROME). (Adams et al., Principles of Neurology, 6th ed, p240)
Identifier: DOID:1279
Synonyms: conjugate gaze spasm; conjugate gaze spasms; convergence excess; Convergence Excesses; Convergence Insufficiencies; Convergence Insufficiency
Parent terms: is a central nervous system disease; is a eye disease; is a cranial nerve disease
Child terms with annotated genes: Athabaskan brainstem dysgenesis syndrome (1); Christianson syndrome (1); congenital fibrosis of the extraocular muscles (14); Joubert syndrome 3 (1); Joubert syndrome 5 (1); Joubert syndrome 6 (1); Joubert syndrome 7 (1); ophthalmoplegia (53); strabismus (6); third cranial nerve disease (1); pathologic nystagmus (10)
Evidence codes: IEA electronic annotation

Associated genes (1):
- DSCAML1 (DS cell adhesion molecule like 1): implicated via orthology, IEA based on dscaml1 (Dre)

Further genes annotated to more specific terms (75):
- ACKR3 (atypical chemokine receptor 3)
- AHI1 (Abelson helper integration site 1)
- AHR (aryl hydrocarbon receptor)
- BMP4 (bone morphogenetic protein 4)
- CACNA1A (calcium voltage-gated channel subunit alpha1 A)
- CEP290 (centrosomal protein 290)
- CHN1 (chimerin 1)
- COL25A1 (collagen type XXV alpha 1 chain)
- COLEC11 (collectin subfamily member 11)
- DGUOK (deoxyguanosine kinase)
- DNA2 (DNA replication helicase/nuclease 2)
- FGF14 (fibroblast growth factor 14)
- FOXL2 (forkhead box L2)
- FRMD7 (FERM domain containing 7)
- GPR143 (G protein-coupled receptor 143)
- HOXA1 (homeobox A1)
- KARS1 (lysyl-tRNA synthetase 1)
- KIF21A (kinesin family member 21A)
- LHX2 (LIM homeobox 2)
- MAFB (MAF bZIP transcription factor B)
- MAP2K6 (mitogen-activated protein kinase kinase 6)
- MAPT (microtubule associated protein tau)
- MGME1 (mitochondrial genome maintenance exonuclease 1)
- MYF5 (myogenic factor 5)
- MYH1 (myosin heavy chain 1)
- MYH13 (myosin heavy chain 13)
- MYH15 (myosin heavy chain 15)
- MYH2 (myosin heavy chain 2)
- MYH3 (myosin heavy chain 3)
- MYH4 (myosin heavy chain 4)
- MYH6 (myosin heavy chain 6)
- MYH7 (myosin heavy chain 7)
- MYH7B (myosin heavy chain 7B)
- MYH8 (myosin heavy chain 8)
- MYO7A (myosin VIIA)
- NAT2 (N-acetyltransferase 2)
- NTRK2 (neurotrophic receptor tyrosine kinase 2)
- OGG1 (8-oxoguanine DNA glycosylase)
- PAX6 (paired box 6)
- PHOX2A (paired like homeobox 2A)
- PIEZO1 (piezo type mechanosensitive ion channel component 1 (Er blood group))
- PIEZO2 (piezo type mechanosensitive ion channel component 2)
- POLG (DNA polymerase gamma, catalytic subunit)
- POLG2 (DNA polymerase gamma 2, accessory subunit)
- RNASEH1 (ribonuclease H1)
- ROBO1 (roundabout guidance receptor 1)
- RPGRIP1L (RPGRIP1 like)
- RRM1 (ribonucleotide reductase catalytic subunit M1)
- RRM2B (ribonucleotide reductase regulatory TP53 inducible subunit M2B)
- RYR1 (ryanodine receptor 1)
- SALL4 (spalt like transcription factor 4)
- SLC25A31 (solute carrier family 25 member 31)
- SLC25A4 (solute carrier family 25 member 4)
- SLC25A5 (solute carrier family 25 member 5)
- SLC25A6 (solute carrier family 25 member 6)
- SLC38A8 (solute carrier family 38 member 8)
- SLC9A6 (solute carrier family 9 member A6)
- SOD1 (superoxide dismutase 1)
- TARDBP (TAR DNA binding protein)
- TFAM (transcription factor A, mitochondrial)
- TK2 (thymidine kinase 2)
- TMEM67 (transmembrane protein 67)
- TOP3A (DNA topoisomerase III alpha)
- TUBB (tubulin beta class I)
- TUBB1 (tubulin beta 1 class VI)
- TUBB2A (tubulin beta 2A class IIa)
- TUBB2B (tubulin beta 2B class IIb)
- TUBB3 (tubulin beta 3 class III)
- TUBB4A (tubulin beta 4A class IVa)
- TUBB4B (tubulin beta 4B class IVb)
- TUBB6 (tubulin beta 6 class V)
- TUBB8 (tubulin beta 8 class VIII)
- TUBB8B (tubulin beta 8B)
- TWNK (twinkle mtDNA helicase)
- ZC4H2 (zinc finger C4H2-type containing)
